# glycolate biosynthetic process

Organism: Bos taurus
Source: Gene Ontology annotations
Aspect: biological process
Evidence codes: IBA biological aspect of ancestor; IEA electronic annotation

The chemical reactions and pathways resulting in the formation of glycolate, the anion of hydroxyethanoic acid (glycolic acid).

Genes annotated directly (1):
- PARK7 (Parkinsonism associated deglycase): involved in, IBA; IEA

Identifier: GO:0046295
Synonyms: glycolate anabolism; glycolate biosynthesis; glycolate formation; glycolate synthesis
Parent terms: is a glycolate metabolic process; is a primary alcohol biosynthetic process; is a monocarboxylic acid biosynthetic process
